Organism: Homo sapiens
Source: Human Protein Atlas

Genes (115):
ABRAXAS1, AGMO, ANAPC15, ANHX, ANKRD20A1, ASB9, BUD23, C19orf84, CCDC106, CDX4, CLRN2, CSAG1, CT45A1, CT45A10, CT45A3, CT45A5, CT47A6, CTAG2, CTCFL, CXorf49C, DAZ1, DAZ4, DCAF4L1, DCAF4L2, DDX43,
DMRT1, DPPA2, ENSG00000285471, ENSG00000290217, ESX1, ETV7, FOXE3, FOXR2, GAGE1, GAGE12B, GAGE12H, GAGE12J, GAGE2A, GMPR, GSC2, H1-1, H2BW1, HERC5, IMPACT, KRT28, LIN7B, LUZP4, MAGEA1, MAGEA3, MAGEA4,
MAGEA6, MAGEB10, MAGEB16, MAGEB2, MAGEC2, MAPDA, NAE1, NANOS2, NOC4L, OR52A5, PAFAH1B3, PAGE1, PAGE2, PAGE2B, PAGE5, PASD1, PELP1, PIWIL2, PNMA5, POLRMT, POTEF, PPP4R3C, PRAME, PRR20G, PRR23C,
PRR23E, PRSS41, RBMY1F, RHOXF1, RHOXF2B, SAGE1, SOHLH1, SSX3, SSX5, STRA8, SVBP, TAF5, TEDC2, TERT, TFDP3, THAP8, TKTL1, TMEM80, TOP1MT, TRIM49, TRIM49C, TRIM51, TRIM71, TSPY10, TSPY2,
TSPY3, TSPY8, TSPYL6, USP26, VCX, VCX2, VCX3A, XAGE1A, XAGE1B, XAGE5, ZIM3, ZNF716, ZNF722, ZNF729, ZSCAN5B

Gene class: Single cell expression cluster 106: Spermatogonia - Spermatogonial differentiation
